# SGK1 (serum/glucocorticoid regulated kinase 1)

Organism: Homo sapiens
Source: PTMsigDB
Category: kinase substrate sites curated by PhosphoSitePlus

Substrates and sites (28):
- MKNK1 (MAPK interacting serine/threonine kinase 1): S353
- CARHSP1 (calcium regulated heat stable protein 1): S52
- WNK4 (WNK lysine deficient protein kinase 4): S1190; S1201; S1217
- HTT (huntingtin): S419
- FBXW7 (F-box and WD repeat domain containing 7): S227
- GSK3B (glycogen synthase kinase 3 beta): Y216; S9
- NDRG2 (NDRG family member 2): T330; S346; T348; S332
- SGK1 (serum/glucocorticoid regulated kinase 1): S422
- TSC2 (TSC complex subunit 2): S981; S1130; T1462; S939; S1798; S1132
- MAP2K4 (mitogen-activated protein kinase kinase 4): S80
- MAPT (microtubule associated protein tau): S214
- MDM2 (MDM2 proto-oncogene): S166
- CDKN1B (cyclin dependent kinase inhibitor 1B): T157; T198
- TBC1D4 (TBC1 domain family member 4): S318; S570; S751; S341; T642; T568; S588; S666
- IKBKB (inhibitor of nuclear factor kappa B kinase subunit beta): S181
- NEDD4L (NEDD4 like E3 ubiquitin protein ligase): S342; S448; T367
- MAPK1 (mitogen-activated protein kinase 1): S29
- NCSTN (nicastrin): S437
- NDRG1 (N-myc downstream regulated 1): T366; T346; T356; S330; T328
- KMT2D (lysine methyltransferase 2D): S1331
- RICTOR (RPTOR independent companion of MTOR complex 2): T1135
- NFKBIA (NFKB inhibitor alpha): S32
- PIKFYVE (phosphoinositide kinase, FYVE-type zinc finger containing): S318
- APBB1 (amyloid beta precursor protein binding family B member 1): S610
- FOXO3 (forkhead box O3): S315
- SLC2A4 (solute carrier family 2 member 4): S274
- WNK1 (WNK lysine deficient protein kinase 1): T60
- CREB1 (cAMP responsive element binding protein 1): S119
